Organism: Caenorhabditis elegans
Source: Gene Ontology annotations
Aspect: biological process
Evidence codes: IBA biological aspect of ancestor; IEA electronic annotation; ISS sequence or structural similarity

Genes annotated directly (2):
- ctf-4 (WDHD1/CFT4 second beta-propeller domain-containing protein): involved in, IBA; ISS PMID:19846659
- pole-2 (putative DNA polymerase epsilon subunit 2): involved in, IEA; IBA

Genes annotated directly: involved in, IEA (5):
- polq-1 (DNA polymerase theta)
- pri-1 (DNA primase small subunit)
- pri-2 (DNA primase large subunit)
- sld-5
- T24C4.5 (DNA primase)

Genes annotated directly: involved in, IBA (7):
- pole-4 (Transcription factor CBF/NF-Y/archaeal histone domain-containing protein)
- pro-1 (Pre-rRNA-processing protein pro-1)
- F44B9.8
- rfc-3
- pold-1 (DNA polymerase delta catalytic subunit)
- rfc-4
- rfc-2

Further genes annotated to more specific terms (47):
- C27H6.9 (Mitochondrial genome maintenance exonuclease 1)
- C37H5.5 (Nucleolar complex protein 3 homolog)
- cdc-6 (Cell division control protein)
- cdt-1 (CDT1 Geminin-binding domain-containing protein)
- cye-1 (G1/S-specific cyclin-E)
- div-1 (DNA polymerase alpha subunit B)
- dna-2
- dnsn-1 (Downstream Neighbor of SoN homolog)
- evl-18 (Cell division control protein 45 homolog)
- F35H10.5 (Centromere protein X)
- K07C5.3 (PARP-type domain-containing protein)
- K12D12.5 (RNase H domain-containing protein)
- lig-1 (DNA ligase 1)
- mcm-10 (Protein MCM10 homolog)
- mcm-2
- mcm-3
- mcm-4
- mcm-5
- mcm-6
- mcm-7
- orc-1 (Origin recognition complex subunit 1)
- orc-2 (Origin recognition complex subunit 2)
- orc-4 (ORC (Origin Recognition Complex) subunit)
- orc-5 (Origin recognition complex subunit 5 C-terminal domain-containing protein)
- pcn-1 (Proliferating cell nuclear antigen)
- pola-1 (DNA polymerase)
- pold-2 (putative DNA polymerase delta small subunit)
- pole-1 (DNA polymerase epsilon catalytic subunit)
- pole-3 (DNA polymerase epsilon subunit 3)
- polg-1 (DNA-directed DNA polymerase)
- psf-1
- psf-3
- R04F11.3 (DNA polymerase delta subunit 3)
- rad-51 (DNA repair protein RAD51 homolog)
- rnh-1.0 (Ribonuclease H1;ribonuclease H)
- rnh-1.1 (ribonuclease H)
- rnh-1.2 (ribonuclease H)
- rnh-1.3 (RNase H type-1 domain-containing protein)
- rnh-2 (Ribonuclease H2 subunit A)
- smrc-1 (SWI/SNF-related matrix-associated actin-dependent regulator of chromatin subfamily A-like protein 1 homolog)
- T09F3.4 (39S ribosomal protein L22, mitochondrial)
- T09F3.5 (RNase H type-1 domain-containing protein)
- tim-1 (Protein timeless homolog)
- tipn-1 (Protein TIPIN homolog)
- trul-1 (E3 ubiquitin-protein ligase trul-1)
- twnk-1 (SF4 helicase domain-containing protein)
- Y48E1C.1 (Centromere protein S;Eukaryotic translation initiation factor 3 30 kDa subunit)

GO term: DNA-templated DNA replication
A DNA replication process that uses parental DNA as a template for the DNA-dependent DNA polymerases that synthesize the new strands.
Identifier: GO:0006261
Synonyms: DNA-dependent DNA replication
Parent terms: is a DNA replication
Child terms with annotated genes: mitochondrial DNA replication (10); DNA replication, synthesis of primer (4); DNA replication initiation (18); DNA strand elongation involved in DNA replication (12); cell cycle DNA replication (14); DNA-templated DNA replication maintenance of fidelity (11)
